PIM2
Homo sapiens, miEAA, NPInter mature

microRNAs (12):
hsa-miR-433-3p, hsa-miR-1276, hsa-miR-3190-5p, hsa-miR-665, hsa-miR-1229-3p, hsa-miR-22-3p, hsa-miR-488-3p, hsa-miR-216a-3p, hsa-miR-1226-3p, hsa-miR-27a-3p, hsa-miR-629-3p, hsa-miR-3189-3p
